# positive regulation of sarcomere organization

Organism: Canis lupus familiaris
Source: Gene Ontology annotations
Aspect: biological process
Evidence codes: IEA electronic annotation

Any process that increases the rate, frequency or extent of myofibril assembly by organization of muscle actomyosin into sarcomeres. The sarcomere is the repeating unit of a myofibril in a muscle cell, composed of an array of overlapping thick and thin filaments between two adjacent Z discs.

Genes annotated directly (3):
- BMP10 (bone morphogenetic protein 10): involved in, IEA
- EDN1 (endothelin 1): involved in, IEA
- PROX1 (prospero homeobox 1): involved in, IEA

Identifier: GO:0060298
Synonyms: positive regulation of sarcomere organisation
Parent terms: is a positive regulation of striated muscle cell differentiation; is a positive regulation of cytoskeleton organization; is a regulation of sarcomere organization; is a positive regulation of supramolecular fiber organization
Regulates: positively regulates sarcomere organization
